Organism: Homo sapiens
Source: miEAA, NPInter mature

microRNAs (19):
- hsa-miR-10a-3p
- hsa-miR-1827
- hsa-miR-18a-3p
- hsa-miR-18b-5p
- hsa-miR-208a-3p
- hsa-miR-208b-3p
- hsa-miR-217-5p
- hsa-miR-3118
- hsa-miR-329-3p
- hsa-miR-362-3p
- hsa-miR-362-5p
- hsa-miR-409-5p
- hsa-miR-4735-5p
- hsa-miR-499a-3p
- hsa-miR-500b-5p
- hsa-miR-510-5p
- hsa-miR-7-2-3p
- hsa-miR-940
- hsa-miR-96-5p

microRNA set: METTL6
